RNA-binding protein and cell line: UTP3 K562
Species: Homo sapiens
Database: ENCODE eCLIP, as collected in the RBP Gene Set Collection v1.0
Content: genes whose RNA carries reproducible eCLIP peaks of the protein in the named cell line

Bound RNAs (7):
PHB2 RNA5SP325 RPS8 RPTOR SCARNA12 SCARNA2 SNORD46
